microRNA set: striated muscle contraction
Species: Mus musculus
Database: miEAA, miRPathDB GO Biological process mature

microRNAs (3):
mmu-miR-142a-5p mmu-miR-186-5p mmu-miR-2861
